# positive regulation of Atg1/ULK1 kinase complex assembly

Organism: Drosophila melanogaster
Source: Gene Ontology annotations
Aspect: biological process
Evidence codes: IMP mutant phenotype

Any process that activates or increases the frequency, rate or extent of Atg1/ULK1 kinase complex assembly.

Genes annotated directly (1):
- Pka-C1 (Protein kinase, cAMP-dependent, catalytic subunit 1): involved in, IMP PMID:29606597

Identifier: GO:1905866
Synonyms: positive regulation of ATG1 kinase complex assembly; positive regulation of ATG1 kinase complex formation; positive regulation of ATG1-ATG13 complex assembly; positive regulation of ATG1-ATG13 complex formation; positive regulation of ATG1/ULK1 kinase complex formation; positive regulation of ATG1/ULK1 signaling complex assembly
Parent terms: is a positive regulation of protein-containing complex assembly; is a regulation of Atg1/ULK1 kinase complex assembly
Regulates: positively regulates Atg1/ULK1 kinase complex assembly
